GO term: L-alanine transmembrane transport
Species: Canis lupus familiaris
Database: Gene Ontology annotations
Description: The directed movement of L-alanine across a membrane by means of some agent such as a transporter or a pore.
Identifier: GO:1904557
Parent terms: is a L-alanine transport; is a L-alpha-amino acid transmembrane transport
Child terms with annotated genes: L-alanine import across plasma membrane (4)
Aspect: biological process
Evidence codes: IEA electronic annotation

Genes annotated directly (1):
- SLC38A4 (solute carrier family 38 member 4): involved in, IEA

Further genes annotated to more specific terms (3):
SLC1A4 SLC3A2 SLC7A8
